PMC4909989-ncomms11840-s3.xlsx-Sheet1-The Overlapped Genes Regulated By YAP YAP TEAD4-FL YAP TEAD4-S And YAP RBM4 TEAD4
Homo sapiens, Enrichr library Rummagene transcription factors

Study: PMC4909989
Set type: gene sets mined from supplementary tables of open-access papers
Resource: https://rummagene.com/

Genes (367):
CETN2, ELOF1, PARK7, NDUFA7, GTPBP6, RPUSD3, DEK, RPP40, FOXRED1, CDKN1B, UNC50, HSD17B12, BIRC5, RRM1, CLUH, APBA3, HNRNPK, H2AX, PCGF1, MFAP1, CCNB1, CCNE2, CHAF1A, RBMX, ELOVL2,
PKMYT1, DHX33, SPDL1, MAPRE1, CMIP, HOXB8, PCNA, MPP1, C1QBP, MED25, NSMCE3, DDX11L8, EFCAB3, ABCC5, CYP2R1, RRAGA, KIF2A, POLR3E, SPA17, DEXI, FOXD4L1, NOLC1, MFAP2, CDCA8, EXOSC5,
CD9, DDX54, RARG, KCNN2, TNFRSF13B, DYNC2I2, WDR72, ADPGK, MCC, E2F1, CEP55, MBD2, NSMCE4A, DPM2, FANCD2OS, ELL2, CDC20, EIF3CL, TRHR, SMPD1, CINP, PUS7, MRPS35, PHF14, SLFNL1,
SMARCC1, MRPL11, GGCT, JAZF1, PHF5A, RIPPLY2, COX7A2, PPT2, UBE2T, MAGEB1, CCDC61, MAGEB2, LSM12, TSPAN17, PTMA, CENPF, YJU2, KIFC1, PSRC1, G6PC3, HMGB2, COA3, FMNL2, UNC119, VPS25,
RNF44, PKIB, HDDC2, NDC80, SMN1, SLC35G6, NSDHL, SEC61G, PYGL, TUBB3, UNG, R3HCC1, ERH, ANXA1, MTLN, CCDC127, NDUFV1, PRMT5, GMEB2, NFU1, ETFA, COA4, ATP13A1, GPR108, TMEM253,
HNRNPD, HAUS7, RPS27L, KRT18, WDR20, SMN2, CSNK2A1, PRPF40A, TMEM51, YBEY, CIBAR2, TTC21B, NXT1, TOR3A, GPR39, ANKRD54, PUS1, VBP1, ID1, SCAF4, NCK2, UCHL3, IFT20, DNAH11, CDK5,
PCYT2, POLR2K, NLRP2, TRIP13, DDTL, WRAP73, SLC35G5, PTTG1, FASN, PAM16, DPP3, PPIL3, LSM14A, CTXN1, NOSTRIN, USP13, TNNI1, TRIM17, TAP2, DNLZ, RBM17, FOXD4L6, MRPL33, CIAO3, IMP3,
MRPL4, HMGB3, ACOT9, DBNDD2, RPIA, LYPLA1, LY6K, NOP58, CDC50A, CPNE7, ZNF607, PCBD1, DDX11, TACO1, ID3, HMGN2, CCS, EIF3C, HEBP2, ZNF207, SLC35G3, FOXD4L4, SOX13, SPAG8, PSMG4,
DNAAF5, TRMT1, DECR1, TLCD1, GAL, MTFR1L, EIF1B, RPS6KB2, LRR1, TSG101, PTTG3P, FGF11, ZCCHC9, KCNV2, WBP11, FKBP6, POP5, IGFBP3, POLR2A, RAB8A, CKAP2, HCST, TYK2, PPP3CA, SLC1A6,
INCENP, ALG3, PARP9, TIMM17A, MMADHC, PDCL3, WRAP53, SRM, SPAG7, IDH3B, CHCHD1, NDUFA3, SPRYD4, FOXD4L5, RNF114, TUBB, GLMP, PWWP2B, COX7A2P2, DDX39B, RPP25L, GTF3C6, RAB40C, TMEM11, TMED5,
PROZ, RIOK1, GNB3, CNOT9, RUFY3, BLK, LRRC8D, JCAD, CAV1, KNSTRN, FBXO46, MST1, NLRP7, POLR1C, ACTL6A, SCMH1, CDC23, SNRPE, DDX12P, LIG1, HMOX1, TUBA1B, ZMYND11, MNS1, DVL2,
BZW2, GBX2, UXT, RPS13, MOB1A, CLIP3, CFAP298, MRPS28, IFRD2, GRAP, GRAPL, FBXO7, TMEM50A, OVOL3, CDCA3, LEKR1, FOXD2, SIRT6, FBH1, IFT52, AAGAB, CHORDC1, MORC2, SDHC, UBE2A,
WDR3, POLD1, RASL10A, CSNK2A3, LIMA1, PRKAR1B, SAPCD2, WNT2B, SLC29A1, LMNB1, BAG3, FGGY, LSM5, MKI67, HTATIP2, GAPDHS, NIPSNAP2, HOXA11, ARL8A, FOXD4L3, NALF1, ATP6V1E1, OGG1, NOP56, NTN4,
EIPR1, TFAP4, TXNRD1, UFSP2, CTCF, KIF20A, CFAP70, MTFR1, NME1, DDT, MST1L, CDKN3, UHRF1, FLNC, PSMB9, FOXD4, CCDC34, RAN, TIMM21, ELAC2, MYBL2, SSBP4, COG8, MAGEB4, PTTG2,
UBA2, TIMM13, TFRC, NDUFB9, SPAG5, FAM13A, TSR2, PTS, THAP12, UNC93B1, AZI2, SLC35G4, SF3A2, PPP2R3C, HSPA1A, SIPA1, ZWINT
